PMC1698511__F3
Homo sapiens, Harmonizome dataset PFOCR Pathway Figure Associations 2023

PKR is an intermediary component in TLR signaling (Pathway Figure Optical Character Recognition, )

Study: PMC1698511
Link: https://pfocr.wikipathways.org/figures/PMC1698511__F3.html
Set type: pathway

Genes (10):
IRF3, IRF7, MYD88, TAB2, TAB3, TIRAP, TLR3, TLR4, TRAF3, TRAF6
